Transcription factor: Atoh1 (atonal bHLH transcription factor 1)
Organism: Mus musculus
Source: UniBind robust binding sites (part 1 of 3)
Method: ChIP-seq peaks with a well-placed motif match, within 1000 bases of a transcription start site; from most of the collection's experiments

Genes with a site, most supported first (8120):
Uggt1, Eif5b, Txndc9, Tgfbrap1, AI597479, Gls, Boll, Nbeal1, Gm29358, Pnkd, Cnot9, Usp37, Zfp142, Bcs1l, Sgpp2, Ptma, Ngef, Cops8, Rab17, Lrrfip1, Ilkap, Dusp28, Macir, Gm53038, Epb41l5,
Actr3, Ccnt2, 2900009J06Rik, Zranb3, R3hdm1, Yod1, Plekha6, Nav1, Gm37759, Gm15850, Rgs2, Tpr, Odr4, Glul, Teddm2, Mir8114, Gm9530, BC034090, Tor1aip1, Tor1aip2, Mpc2, Dcaf6, Pou2f1, Usf1, Alyref2,
ENSMUSG00000091993, ENSMUSG00000094668, Fmn2, Zbtb18, Wdr26, Aida, Brox, Gm37178, Gm28172, Gm10516, Gm37055, A730013G03Rik, Fbxo5, Stxbp5, ENSMUSG00000112146, Shprh, Arfgef3, Gm32926, Ptprk, ENSMUSG00000046463, Ddit4, Ado, Specc1l, Agpat3, Cdc34,
Palm, Gm48495, Ptbp1, E130317F20Rik, Wdr18, Abca7, Csnk1g2, Thop1, Fzr1, Mir1191b, Prdm4, Cradd, Osbpl8, Rap1b, Llph, Ppm1h, Mon2, Naca, Baz2a, Cs, Esyt1, Gm29585, Cd63, Rnf185, 8430429K09Rik,
Selenom, Xbp1, Ogdh, H2az2, Ccm2, Gm24000, Papolg, ENSMUSG00000084769, Wwc1, Pwwp2a, Mgat4b, Gm2a, Snap47, Jmjd4, Med9, Med9os, Rai1, Flii, Specc1, Pmp22, Hs3st3b1, Rnf227, Tnfsf13, Spns2, Rpa1,
Smyd4, Rph3al, Blmh, Myo18a, Rab34, Bcas3, Med13, Spag9, Ankrd40, Pdk2, Nfe2l1, Sp2, Arhgap23, Pip4k2b, Mir8102, Cwc25, Rara, Acly, Cnp, Stat3, Nbr1, Dusp3, Cfap97d1, Ubtf, Hexim1,
Spata32, Kansl1, Smarcd2, Snord104, Gm22711, ENSMUSG00000105884, Prkar1a, Abca5, Sox9, Nat9, Slc38a12, Jpt1, Grb2, Tmem94, Galk1, Aanat, Srsf2, Mfsd11, Pgs1, Cyth1, Gm11752, Tepsin, Ndufaf8, Bahcc1, Pycr1,
Fasn, Csnk1d, Ncoa1, 5033421B08Rik, ENSMUSG00000097627, Lratd1, Hpcal1, Rsad2, Sox11, Atxn7l1, Pnpla8, Gm47096, Mia2, Vcpkmt, Arid4a, 3110056K07Rik, Ppm1a, Akap5, Rab15, Tmem229b, Erh, Slc39a9, Srsf5, ENSMUSG00000112880, ENSMUSG00000113776,
Tmed10, Gm47819, Cipc, Inf2, Ncapg2, D430020J02Rik, Stard3nl, Gm42683, Carmil1, Wrnip1, Serpinb6a, 1110046J04Rik, Tubb2b, Fars2, Nrn1, ENSMUSG00000100022, Bloc1s5, Gm47400, Smim13, Tpmt, Kdm1b, ENSMUSG00000097375, Gadd45g, Rnf44, Tspan17,
Mxd3, Grk6, Isca1, ENSMUSG00000089875, Cdk20, ENSMUSG00000113696, Ssbp2, Homer1, Hmgcr, Gpbp1, Map3k1, Ccno, Cspg4b, Nnt, ENSMUSG00000116207, Ap3m1, Adk, Comtd1, A430057M04Rik, Gm32307, Arhgef3, Ppp1r3e, Efs, ENSMUSG00000093452, Cpap,
Zmym2, Shisa2, Dleu2, ENSMUSG00000097997, ENSMUSG00000098626, Fdft1, Dpysl2, Gm5464, Bnip3l, Ebf2, Gm5089, Tmtc4, Rimoc1, Gm2093, Rai14, Zfp622, Gm15941, Azin1, Gm49077, Cthrc1, Ndufb9, Tatdn1, Mtss1, Trib1, Myc,
Ptk2, Gm49066, Ly6e, Zfp41, Gm49413, Rbfox2, Sstr3, Mfng, Tef, Xrcc6, Desi1, Prr5, Cdpf1, Zbed4, Creld2, Alg12, Dennd6b, Tuba1b, AU021063, Krt80, Eif4b, Cbx5, Copz1, Tfap4, Mettl22,
Carhsp1, Snn, Gm6305, Gspt1, Mir1945, ENSMUSG00000115936, Ercc4, Fgd4, Rimbp3, Slc7a4, Abcf3, Gm15760, Ephb3, Tmem41a, A230028O05Rik, Gm26569, Xxylt1, Gm46560, Tnk2, Itgb5, Pdia5, 4932412D23Rik, Plcxd2, Cd47, Cblb,
Alcam, Cpox, Vgll3, Chodl, Smim11, Rcan1, Dop1b, Morc3, Gm49907, Synj2, Prkn, Pacrg, Lnpep, Zfp51, Gm49691, Spsb3, Nubp2, Ube2i, Mdga1, Pknox1, ENSMUSG00000093323, Gm50108, Wiz, Cdc5l, B230354K17Rik,
Slc29a1, Mymx, Mir6976, Tbcc, Apobec2, Sh3gl1, Uhrf1, Ptprs, Trip10, Fbxl17, Twsg1, Gm49932, Tgif1, Rasgrp3, Fam98a, Rhoq, Calm2, ENSMUSG00000117351, Arhgap12, Mapre2, ENSMUSG00000086287, Pik3c3, ENSMUSG00000097413, Fem1c, Sema6a,
Rps14, Zfp532, Tcf4, Hdhd2, Ptgr3, Ndufs8, Pcx, Top6bl, Rbm4b, Mus81, Ltbp3, Syvn1, Tm7sf2, Mir192, Sf1, ENSMUSG00000079467, Ppp1r14b, Nudt22, Trpt1, Stip1, Rcor2, Rtn3, Lgals12, Tle4, 2410080I02Rik,
Klf9, Apba1, Atad1, Sfrp5, Slf2, Kazald1, Fbxw4, Ldb1, Gm50339, ENSMUSG00000097636, Ablim1, Pnliprp2, Frmd4a, Camk1d, Celf2, Stam, Stamos, Arl5b, Nsun6, Dnajc1, Arhgap21, Gm13375, Yme1l1, Mastl, Cacna1b,
Lrrc26, Entpd2, Paxx, Surf6, Barhl1, Ttf1, Sptan1, Miga2, ENSMUSG00000090157, Slc25a25, Pbx3, Dab2ip, Scai, Orc4, Mbd5, Pkp4, Sestd1, Itprid2, Ube2l6, Dgkz, Phf21a, Rcn1, Slc12a6, ENSMUSG00000096764, Ccdc9b,
Zfp106, Mapda, Lcmt2, Spg11, Galk2, Fahd2a, Gins1, Fam110a, Csnk2a1, Mapre1, Itch, Gss, ENSMUSG00000085010, Edem2, Mir7685, Mybl2, Ttpal, Pkig, Pcif1, Nfatc2, Rab22a, Ppp4r1l-ps, Vapb, Osbpl2, Ppdpf,
Tpd52l2, Fabp5, Ect2, 1700125G22Rik, Actrt3, Siah2, 4930593A02Rik, Slc33a1, Gm26850, Lxn, Tmem131l, Mnd1, Trim2, Lrba, Ubqln4, Fdps, Thbs3, S100a3, Rorc, Zfp687, ENSMUSG00000085956, Gabpb2, Gm16740, Mindy1, Mcl1,
Gphr, Gja5, Pde4dip, Hmgcs2, Atp1a1, Csf1, Wdr47, Gar1, Ube2d3, 4930539J05Rik, Ppp3ca, Mttp, Lmo4, Chd7, Asph, Pou3f2, Ufl1, Gm11915, Il11ra1, Atosb, Unc13b, Hint2, Alg2, Sec61b, Nr4a3,
Gm12506, Rgs3, Tnfsf15, Ptprd, Caap1, Ttc39a, Ttc39aos1, Rnf11, Gm12951, Urod, Hectd3, Rnf220, Ipo13, Hivep3, Scmh1, Cap1, Fhl3, Yrdc, 1110065P20Rik, Zmym4, ENSMUSG00000077323, Gm28872, Wasf2, Wdtc1, Tent5b,
Hmgn2, Clic4, Ephb2, Otud3, Aldh4a1, Arhgef10l, Plekhg5, Plch2, Gm16008, Akap9, Dmtf1, Gm29254, 5031425E22Rik, Insig1, Gm26608, ENSMUSG00000101678, Gtf3c2, Mxd4, Tnip2, Ablim2, Wfs1, Rbpj, Tbc1d1, Atp8a1, Gm5108,
1700019F05Rik, Usp46, Ppat, Paics, Uso1, Shroom3, Antxr2, Prdm8, ENSMUSG00000089809, Arhgap24, Ephx4, Gm42902, Gm26692, ENSMUSG00000105421, Gm15446, Ficd, Sart3, Iscu, Cabp1, Dynll1, ENSMUSG00000086368, Kdm2b, A930024E05Rik, Orai1, ENSMUSG00000106555,
Tmem120b, Rhof, Gm38102, Gm37939, Cdk2ap1, Kmt5a, Bri3bp, Limk1, Abhd11, Vps37d, Tbl2, Baz1b, Cux1, Ift22, Mad1l1, Actb, Fam220a, Smim10l3, Tecpr1, Gm43267, Ubl3, Hmgb1, Pds5b, ENSMUSG00000097321, Bet1,
Thsd7a, Foxp2, Tmem229a, Zfp800, Snd1, Impdh1, Cep41, Exoc4, Cyren, Tpk1, Aoc1, Fam221a, Atoh1, Serbp1, Tgoln1, Dctn1, Tet3, Cct7, Pradc1, Kbtbd12, Mcm2, ENSMUSG00000045095, Ppp4r2, Lmcd1, Rasgef1a,
Tpi1, Lpar5, ENSMUSG00000030337, Cd9, ENSMUSG00000101162, Ccnd2, Atf7ip, Gm44140, Zfp667, Zfp110, Slc1a5, Dact3, 9330104G04Rik, Zfp111, Megf8, Lipe, 4732471J01Rik, Sertad3, Sertad1, Akt2, Zfp607b, Dll3, Supt5, Hnrnpl, Gm44702,
ENSMUSG00000109467, Kmt2b, Mir3569, Lsr, Fam187b, Gpi1, Gm30684, Nr1h2, Myh14, Akt1s1, Mir707, Klf13, Akap13, Rccd1, Crtc3, Homer2, ENSMUSG00000085080, E230029C05Rik, Crebzf, Aamdc, Tsku, Rab6a, Mrpl48, Numa1, Xntrpc,
Rnf121, Xndc1, Eif4g2, Eef2k, Ypel3, ENSMUSG00000055323, Doc2a, Taok2, Fbrs, Rnf40, Cfap119, Fbxl19, Gm21974, Vkorc1, Prss36, Zfp696, Glrx3, Mir210, Taldo1, Mrgpre, Dhcr7, Fadd, Mcf2l, Gm38414, Pcm1,
Sorbs2, Acsl1, Clcn3, ENSMUSG00000045746, Zfp868, ENSMUSG00000080058, Pik3r2, ENSMUSG00000100691, Abhd8, Mrpl34, Zfp882, Large1, Otud4, Dnajb1, Nfix, Gpt2, Zfp423, Gm45640, Bbs2, Mt3, Cx3cl1, Dok4, Usb1, Zfp319, Cmtm4,
Tppp3, Hsd11b2, Nutf2, ENSMUSG00000110586, Pla2g15, Nob1, Dhodh, Vac14, St3gal2, Bcar1, Tmem170, Gm26971, ENSMUSG00000097702, Cbfa2t3, Trim67, Itgb1, Kbtbd3, Aasdhppt, Med17, Cdc37, Smarca4, Arhgap32, Chek1, Ubash3b, Usp28,
Poglut3, Idh3a, Gm47175, Man2c1, Man2c1os, Neil1, Sema7a, Cd276, ENSMUSG00000103486, Cln6, Calml4, Map2k1, Gm47233, Cgnl1, 4930509E16Rik, Rfx7, Gnb5, Hmgcll1, Gm26903, Ube3d, Cyb5r4, Tmed3, Plod2, B430319G15Rik, Pik3cb,
Stag1, Hyal2, Gm9917, Ndufaf3, ENSMUSG00000103103, Cdc25a, Ano10, Slc35a2, Nono, Morf4l2, Rai2, Gm37329, Xkr4, Mrpl15, Gm16041, Atp6v1h, Rb1cc1, ENSMUSG00000090031, St18, ENSMUSG00000097797, ENSMUSG00000079671, Gm29520, Mybl1, Snhg6, Tcf24,
ENSMUSG00000104025, Cspp1, Sulf1, Tram1, Eya1, Kcnb2, Ube2w, Gm38342, Eloc, D030040B21Rik, Tmem70, Tfap2b, Efhc1, Gm28287, ENSMUSG00000102766, Ogfrl1, Fam135a, Gm37580, Lmbrd1, ENSMUSG00000053185, Phf3, Prim2, 1700001G17Rik, Zfp451, Ptpn18,
ENSMUSG00000100280, Gm28416, Gm38049, Hs6st1, Neurl3, Arid5a, Kansl3, Gm38033, Ankrd23, Ankrd39, Sema4c, ENSMUSG00000087589, Cox5b, Actr1b, Unc50, Coa5, Cracdl, Tsga10, Gm26805, Mrpl30, Mitd1, Tbc1d8, Cnot11, Map4k4, Mrps9,
ENSMUSG00000041878, Fhl2, Nck2, Gm18303, Slc39a10, ENSMUSG00000101721, Tmeff2, Cavin2, Gm28055, Gm28323, Myo1b, Gm31812, Nab1, Nemp2, Mfsd6, Hibch, Akap19, Asnsd1, Gm28551, Asdurf, Stk17b, Hecw2, 4930444A19Rik, Ankrd44, Coq10b,
ENSMUSG00000103030, Hspd1, Hspe1, Mob4, Mars2, Plcl1, Satb2, ENSMUSG00000087022, 1700066M21Rik, 4930558J18Rik, Maip1, Tyw5, Gm8581, Kctd18, Aox1, Bzw1, Clk1, Cflar, Stradb, Trak2, Als2, Gm973, Sumo1, Bmpr2, Fam117b,
Wdr12, Cyp20a1, Raph1, ENSMUSG00000085965, Gm37198, ENSMUSG00000080785, Pard3b, Nrp2, Gm37121, ENSMUSG00000086721, Creb1, Ccnyl1, 2810408I11Rik, ENSMUSG00000102140, Idh1, Rpe, Kansl1l, Lancl1, Atic, Mreg, ENSMUSG00000093843, Marchf4, Igfbp5, Tns1, Rufy4,
Gm37503, Tmbim1, Ctdsp1, Vil1, ENSMUSG00000093155, Rnf25, Stk36, Prkag3, Cdk5r2, Mir375, Ihh, Cnppd1, Retreg2, Zfand2b, Abcb6, Ankzf1, Atg9a, Tuba4a, Dnajb2, Gm28294, Chpf, Tmem198, Obsl1, Inha, Gm816,
Gm28387, Rnf228, Acsl3, Utp14b, Serpine2, 2310015K22Rik, Nyap2, Irs1, ENSMUSG00000065055, Agfg1, ENSMUSG00000093782, ENSMUSG00000079140, Mir5126, Gm16092, 9930111H07Rik, Cab39, Spata3, 2810459M11Rik, B3gnt7, Gm28626, Nucleolin, ENSMUSG00000073627, Dis3l2, Eif4e2, Neu2,
Gm19582, Ugt1a2, Agap1, Gbx2, LOC102637806, Gm38277, Mlph, Erfe, Hes6, Per2, Asb1, Ndufa10, Cops9, ENSMUSG00000100781, Gpr35, Pask, Ppp1r7, Ano7, Farp2, Dtymk, Ing5, Gal3st2, Rnf152, Gm17634, Relch,
Pign, Zcchc2, Phlpp1, Bcl2, Kdsr, Dsel, Tsn, Mir6346, Gli2, Ralb, ENSMUSG00000101224, Dbi, 3110009E18Rik, Steap3, Marco, Gm29345, Insig2, Gm37174, Slc35f5, Gm37510, Rab3gap1, Ubxn4, Mcm6, Cd55, ENSMUSG00000085526,
Pigr, Mapkapk2, Dyrk3, Eif2d, Rassf5, Slc41a1, Lemd1, Klhdc8a, Tmcc2, Dstyk, Lrrn2, Pik3c2b, ENSMUSG00000101102, Ppp1r15b, Gm26616, Gm28040, Golt1a, Kiss1, Etnk2, Optc, Btg2, Gm38140, Adipor1, Klhl12, Gm37935,
Kdm5b, Ppp1r12b, Arl8a, Gm26642, Elf3, Rnpep, Shisa4, Ipo9, Pkp1, Tmem9, Kif21b, Inava, Gpr25, Gm26781, Ddx59, 9230116N13Rik, ENSMUSG00000099337, Gm37799, Zfp281, Platr23, ENSMUSG00000102277, Nek7, Dennd1b, Gm37423, B3galt2,
Glrx2, Uchl5, Ro60, Gm29170, Rgs13, Rgs21, Swt1, Trmt1l, Rnf2, ENSMUSG00000103238, Niban1, Edem3, 2810414N06Rik, 1700025G04Rik, Tsen15, Arpc5, Rgl1, Smg7, Lamc2, Gm38009, Lamc1, Shcbp1l, Dhx9, Rgs8, Rgs16,
Gm28512, A830008E24Rik, Stx6, Xpr1, Acbd6, Qsox1, Cep350, ENSMUSG00000102833, Axdnd1, Abl2, Cryzl2, Sec16b, Cacybp, 4933417C20Rik, Rabgap1l, Rc3h1, Zbtb37, Gas5, Gm26224, Pigc, Gm38304, Vamp4, Myoc, Prrc2c, Fmo1,
ENSMUSG00000092188, Gm37644, Kifap3, Scyl3, Ccdc181, Gm32569, Sft2d2, Mpzl1, Rcsd1, ENSMUSG00000088618, ENSMUSG00000102363, Pogk, Uck2, ENSMUSG00000102909, ENSMUSG00000088246, Rxrg, Uap1, Gm37748, Olfml2b, Atf6, Adamts4, Ppox, Ufc1, Dedd, Vangl2,
Nhlh1, Dcaf8, Igsf9, Tagln2, Vsig8, Dusp23, Ackr1, Aim2, Or10z1, Gm36992, Sdccag8, Cep170, Gm15423, Gm37280, ENSMUSG00000101746, Desi2, 4930527J03Rik, Cox20, ENSMUSG00000086350, Hnrnpu, Kif26b, Gm16564, Tfb2m, Cnst, Sccpdh,
Ahctf1, ENSMUSG00000073486, Cdc42bpa, Psen2, Gm31728, Gm37267, H3f3a, H3f3aos, Pycr2, Ephx1, Cnih4, Cnih3, Lbr, Gm5533, Fbxo28, Trp53bp2, ENSMUSG00000073482, ENSMUSG00000102234, Disp1, Mia3, Dusp10, 1700056E22Rik, Rab3gap2, 9630028B13Rik, Tgfb2,
Gm29491, Kctd3, Cenpf, Prox1, Vash2, Flvcr1, ENSMUSG00000097845, Pacc1, Ppp2r5a, Lpgat1, Slc30a1, Rcor3, Hhat, Sertad4, Irf6, A130010J15Rik, Hsd11b1, 4930503O07Rik, Plxna2, A330023F24Rik, Cr1l, Ppp1r14c, Plekhg1, Mthfd1l, Zbtb2,
Rmnd1, Dcph1, Syne1, ENSMUSG00000110983, Mtrf1l, Rgs17, Cnksr3, Lrp11, Pcmt1, Lats1, Katna1, Ginm1, B430219N15Rik, Zc3h12d, Gm30906, Ust, ENSMUSG00000053980, Adgb, B230208H11Rik, Stx11, Fuca2, Aig1, ENSMUSG00000096790, Adgrg6, ENSMUSG00000111888,
Txlnb, Gm20655, Abracl, Reps1, Nhsl1, Olig3, Map3k5, Bclaf1, ENSMUSG00000069713, Myb, Hbs1l, E030030I06Rik, Raet1e, Slc2a12, Eya4, Akap7, Epb41l2, ENSMUSG00000112803, L3mbtl3, ENSMUSG00000111950, Arhgap18, Trmt11, Hey2, Tpd52l1, Rnf217,
Tspyl4, Hdac2, Fyn, Slc16a10, Rpf2, Amd1, Cdk19, ENSMUSG00000038491, Mettl24, Zbtb24, Cd164, ENSMUSG00000090708, 5730435O14Rik, Ccdc162, Cep57l1, Sesn1, Foxo3, Afg1l, Snx3, Ostm1, Sec63, Pdss2, Rps19-ps11, Bend3, Cd24a,
Crybg1, ENSMUSG00000075162, Atg5, Prdm1, Gm47392, Prep, Gm47433, Gm47018, Ascc3, Dcbld1, Nus1, Man1a, Gm16998, Hsf2, 4930467K11Rik, Serinc1, Pkib, Fabp7, Smpdl3a, Lims1, Gm23223, Septin10, Sowahc, P4ha1, Dnajb12,
Anapc16, Ascc1, Spock2, Chst3, Vsir, Pldi, Tbata, Pald1, Sar1a, ENSMUSG00000112581, Tysnd1, Aifm2, Col13a1, Fam241b, Mir7662, Tspan15, Hk1, Hk1os, Ddx50, Slc25a16, ENSMUSG00000088674, Rufy2, Gm19116, Gm28139, 1110002J07Rik,
Gm26576, Gm31763, Egr2, Rhobtb1, A930033H14Rik, Ank3, Ccdc6, Mrln, Slc16a9, ENSMUSG00000112273, Ube2d1, Cisd1, Ipmk, Pcdh15, Gnaz, Rab36, Adora2a, Ggt5, Susd2, Smarcb1, Chchd10, Zfp280b, Prmt2, Gm35721, Pofut2,
Gm10941, Slx9, Pttg1ip, Krtap10-33, ENSMUSG00000112864, Krtap10-4, Icosl, Trappc10, Gm47992, ENSMUSG00000112641, Hacl2, Plpp2, C2cd4c, Bsg, Gm25794, Misp, Med16, ENSMUSG00000095023, Arid3a, Tmem259, Cnn2, Polr2e, Gpx4, Cbarp, Atp5f1d,
Efna2, Pwwp3a, Gamt, Dazap1, Rps15, Pcsk4, Reep6, Adamtsl5, Mex3d, Mbd3, Klf16, Adat3, Scamp4, Gm49322, Btbd2, Mknk2, Izumo4, Dot1l, Sf3a2, Plekhj1, Amh, Oaz1, Slc39a3, Sgta, Eef2,
Pip5k1c, Cactin, Hmg20b, Tektip1, Smim44, Smim24, Nfic, Gna11, Tle5, AU041133, Zfp938, Hcfc2, Nfyb, Chst11, Appl2, 1500009L16Rik, Gm37908, Polr3b, ENSMUSG00000097309, ENSMUSG00000089451, Ric8b, Fhl4, Tmem263, Mterf2, Cry1,
Abtb3, Fbxo7, ENSMUSG00000097692, ENSMUSG00000054027, 1700113H08Rik, Gnptab, Mybpc1, Scyl2, 1500026H17Rik, Gm47591, Gm47592, Ikbip, Apaf1, Slc25a3, Tmpo, Gm31592, Nedd1, Cdk17, Mir7688, Ntn4, Ntrn4it1, Usp44, Gm48126, Fgd6, Vezt,
Gm49628, Nr2c1, Tmcc3, Tmcc3os, Cep83, Cep83os, Gm29684, Gm48880, Socs2, 5730420D15Rik, Ube2n, Nudt4, Gm33377, Eea1, Gm48427, Gm33782, Btg1, Gm37631, Atp2b1, Poc1b, Galnt4, Gm48768, ENSMUSG00000055108, Gm34574, Gm34921,
Gm18409, Kitl, Mgat4c, Gm15666, Tmtc2, Gm15663, Gm25342, Ppp1r12a, Pawr, ENSMUSG00000093762, Syt1, ENSMUSG00000105768, Nav3, E2f7, Csrp2, Zdhhc17, Phlda1, Gm28592, Kcnc2, Trhde, ENSMUSG00000084865, Tph2, Tbc1d15, Rab21, ENSMUSG00000112301,
Ptprr, Cnot2, Gm31593, Cct2, Yeats4, Gm48772, Gm32235, Mdm2, Cand1, Grip1os3, Gm47009, Irak3, Hmga2, ENSMUSG00000112716, Msrb3, ENSMUSG00000086522, Lemd3, Gm48435, Gm48591, ENSMUSG00000111926, Gm35696, Kics2, Mir8104, Mirlet7i, ENSMUSG00000112237,
Usp15, ENSMUSG00000099088, Gm4129, Tafa2, Gm47801, Slc16a7, Gm47862, Lrig3, Gm30539, Ctdsp2, Tsfm, Mettl1, Eef1akmt3, Cdk4, B4galnt1, Arhgef25, Pip4k2c, Dctn2, Mbd6, ENSMUSG00000092593, Ddit3, ENSMUSG00000092384, LOC139637967, R3hdm2, Shmt2,
ENSMUSG00000086499, Lrp1, Stat6, ENSMUSG00000040195, ENSMUSG00000087163, Myo1a, Ptges3, Timeless, Cnpy2, Coq10a, Ankrd52, ENSMUSG00000088393, Gm26347, Myl6b, Zc3h10, Rpl41, Erbb3, Suox, Rab5b, Cdk2, Dgka, Dnajc14, Rdh5, Bloc1s1, Pisd-ps1,
ENSMUSG00000087111, Eif4enif1, Patz1, Limk2, Smtn, Tcn2, Mtfp1, Rnf215, Mtmr3, Ascc2, Nf2, Thoc5, Ap1b1, Ewsr1, Rhbdd3, Kremen1, Gm11963, Urgcp, Polm, Ykt6, Tmed4, Snora9, Snhg15, Gm11982, Tns3,
Hus1, Gm11992, Sun3, Upp1, Vwc2, Sec61g, Plek, Ppp3r1, Pno1, Dnaaf10, Gm16140, Spred2, Actr2, Slc1a4, Sertad2, Aftph, Lgalsl, Gm12037, Peli1, Vps54, Ugp2, Gm12043, Otx1, Tmem17, ENSMUSG00000085803,
ENSMUSG00000077621, Gm24917, Commd1, Cct4, Xpo1, Usp34, Ahsa2, 1700030C12Rik, Gm47279, Pus10, Pex13, Rel, ENSMUSG00000085167, Vrk2, ENSMUSG00000068314, Pnpt1, Ccdc88a, Eml6, Sptbn1, Gm8098, Acyp2, Bod1, Nsg2, Rhbdf1, Sh3pxd2b,
Ubtd2, Fbxw11, Fgf18, Npm1, Pank3, Mat2b, Ccnjl, Rnf145, Clint1, Lsm11, Cyfip2, Trim7, Zfp62, Mapk9, Sqstm1, Canx, Hnrnph1, Zfp879, Phykpl, N4bp3, D930048N14Rik, Jade2, Gm39822, Xtbd1, Ube2b,
Gm12204, Ppp2ca, ENSMUSG00000093006, Tcf7, Vdac1, Fstl4, Sowaha, ENSMUSG00000054450, Il13, Mir7671, Irf1, P4ha2, Fnip1, Rapgef6, Cdc42se2, Hint1, Anxa6, G3bp1, Galnt10, Sap30l, 2010001A14Rik, Larp1, Gemin5, Zfp672, ENSMUSG00000087347,
Gm12251, Cfap144, Btnl10, Rnf187, Trim17, H2ac25, H2bc26, ENSMUSG00000106175, Guk1, Mrpl55, 2610507I01Rik, 2310033P09Rik, ENSMUSG00000072898, Arf1, Or2aa1, Mprip, Cops3, Rasd1, Mir6921, Gid4, Atpaf2, Alkbh5, Mief2, Mir5100, Natd1,
Map2k3, Map2k3os, Gm45605, Rnf112, Mfap4, Mapk7, Sack1g, Zswim7, Ttc19, Ncor1, Ubb, ENSMUSG00000087120, Snord49b, Snord49a, 2410006H16Rik, ENSMUSG00000085762, Lrrc75a, Mmgt2, Trim16, ENSMUSG00000085532, Elac2, Zkscan6, Dnah9, Gm12296, Gas7,
Gsg1l2, Stx8, Cfap52, Mir6406, Mfsd6l, Rnf222, Slc25a35, Borcs6, ENSMUSG00000072809, 9130213A22Rik, Kcnab3, Dnah2, Atp1b2, Sox15, Mpdu1, Mir1934, Eif4a1, Senp3, Tnfsf13os, Tmem102, Plscr3, Tnk1, Kctd11, Mir6924, 2810408A11Rik,
Eif5a, Ybx2, Cldn7, Phf23, Slc16a11, Pelp1, Arrb2, Pld2, ENSMUSG00000072768, Mink1, Slc25a11, Rnf167, Gm12319, Camta2, Zfp3, Rabep1, Derl2, Mis12, Wscd1, Gm57849, Smtnl2, Ube2g1, Zzef1, Cyb5d2, Atp2a3,
Ncbp3, Tax1bp3, Emc6, Trpv3, Cluh, Pafah1b1, Mnt, Mir6926, Srr, Smg6, Hic1, Mir132, Mir212, 1700016P03Rik, Rtn4rl1, Mir22hg, Prpf8, Slc43a2, Mir3971, Crk, Ywhae, Doc2b, ENSMUSG00000087059, Liat1, Rflnb,
Tlcd3a, Glod4, Mrm3, Nxn, Ssh2, Coro6, Git1, Taok1, Nufip2, Pipox, Phf12, Dhrs13, Dhrs13os, Traf4, Tlcd1, Mir7653, Bltp2, Spag5, Pigs, Unc119, Slc46a1, Sebox, Poldip2, Vma12, Nlk,
Ccnq, Lyrm9, Nos2, Ksr1, Wsb1, Gm44787, Nf1, Gm24887, ENSMUSG00000084969, Mir193a, Rhbdl3, 5730455P16Rik, Tmem98, Lig3, Gm11423, Rffl, Rad51d, Fndc8, Nle1, Slfn4, Mmp28, Heatr6, ENSMUSG00000085235, Hnf1b, Synrg,
Tada2a, Acaca, Lhx1, Lhx1os, Mrm1, Dhrs11, 4930502E09Rik, Ggnbp2, Usp32, Appbp2, Appbp2os, Ppm1d, Bcas3os2, Tbx2, 2610027K06Rik, Cltc, Ypel2, Trim37, Gm11491, Ppm1e, Rad51c, Tex14, Gm11489, Supt4a, Mks1,
Dynll2, Vezf1, Msi2, C030037D09Rik, Akap1, Trim25, Dgke, Utp18, Mbtd1, Nme2, Nme1, Nme1-nme2, B230206L02Rik, Tob1, Luc7l3, Cacna1g, Epn3, Rsad1, Lrrc59, Gm11541, Sgca, Itga3, Dlx4, Kat7, Fam117a,
Gm11521, Slc35b1, Gm29477, Spop, Nxph3, Phb1, Zfp652, Zfp652os, Phospho1, Gm24725, Ube2z, ENSMUSG00000078706, Mir10a, Gm11537, Cbx1, Prr15l, Mrpl10, Lrrc46, Osbpl7, Gm11574, Tbkbp1, Kpnb1, Npepps, Gm11592, Mrpl45,
Socs7, Srcin1, Epop, Psmb3, Snora21, Rpl23, Lasp1, Rpl19, Gm20644, Neurod2, Ppp1r1b, Erbb2, Mien1, Gm12352, Ormdl3, Psmd3, ENSMUSG00000085955, Thra, Msl1, Gm12359, Casc3, Rapgefl1, Cdc6, Igfbp4, Krt10,
Gm11940, Krtap1-3, Krtap4-2, Krtap9-21, Krtap9-20, Krtap9-22, Krtap9-5, Krtap16-1, Krt19, Jup, P3h4, Klhl10, Nt5c3b, Klhl11, Kat2a, Kcnh4, Stat5b, Cavin1, Mlx, Retreg3, Tubg1, Plekhh3, Wnk4, Coa3, Psme3,
Vat1, Rnd2, Brca1, Etv4, Mpp3, ENSMUSG00000087216, Nags, ENSMUSG00000087339, Lsm12, Hrob, Tmub2, Atxn7l3, Gpatch8, ENSMUSG00000086283, ENSMUSG00000084375, ENSMUSG00000086162, Adam11, Dcakd, Hexim2, Map3k14, ENSMUSG00000078635, ENSMUSG00000085360, Arhgap27, ENSMUSG00000085733, Gosr2,
C130046K22Rik, Gm11642, Wnt3, Mapt, Mrc2, Cyb561, Gm9910, Ace, Kcnh6, Dcaf7, Map3k3, Ddx42, Ccdc47, Tex2, Cep95, Ddx5, Smurf2, ENSMUSG00000099125, Kpna2, 1810010H24Rik, Helz, ENSMUSG00000059706, Gm11656, Axin2, Rgs9,
Arsg, Slc16a6, Wipi1, Fam20a, Abca9, Kcnj2, ENSMUSG00000075437, ENSMUSG00000020624, ENSMUSG00000078251, Cdc42ep4, Sdk2, 1700092K14Rik, 4932435O22Rik, Rpl38, Ttyh2, Kif19a, Btbd17, Nherf1, Grin2c, Fdxr, Hid1, Cdr2l, Sumo2, Nup85, Gm25364,
Gga3, Mrps7, Mif4gd, Tsen54, Myo15b, Itgb4, H3f3b, Unk, Trim47, Evpl, Galr2, Zacn-ps, Foxj1, Prpsap1, Ube2o, Rhbdf2, Jmjd6, Mettl23, Gm11731, Sec14l1, Septin9, Gm11729, Gm11733, Gm11734, Tnrc6c,
Tmc6, Birc5, Socs3, Timp2, Cant1, Rbfox3, ENSMUSG00000085059, Cbx2, Cbx8, Cbx4, Mir1932, Rptor, Chmp6, Baiap2, Gm11767, Gm47846, Cep131, ENSMUSG00000043993, ENSMUSG00000085501, 0610009L18Rik, Actg1, Mir6935, Hgs, Arl16, Slc25a10,
ENSMUSG00000086929, Mcrip1, P4hb, Sirt7, Mir6936, Mafg, ENSMUSG00000053613, Notum, Aspscr1, Gps1, Rfng, Foxk2, Wdr45b, Metrnl, Rab10os, Rab10, Dtnbos, Dnmt3a, Gm31938, Itsn2, Gm3625, Gm17541, Fkbp1b, Ubxn2a, ENSMUSG00000112404,
Gm48898, Rhob, Gm47391, Laptm4a, Ttc32, Rdh14, Smc6, Gen1, Platr19, Mycn, Nbas, Mir6387, Trib2, ENSMUSG00000097580, Gm48558, ENSMUSG00000113930, Lpin1, Greb1, Rock2, Slc66a3, Kcnf1, Odc1, Gm22748, 5730507C01Rik, Cpsf3,
ENSMUSG00000062352, Iah1, Adam17, Gm49586, Grhl1, Klf11, Rrm2, Gm26211, Gm48897, Id2, ENSMUSG00000113669, Gm47713, Gm47733, Cmpk2, Rps7, Gm31508, Gm31333, Pxdn, Dld, Dus4l, Cog5, Gm48809, Hbp1, Prkar2b, Polr1f,
Hdac9, Snx13, Ahr, Gm48236, Tspan13, Crppa, ENSMUSG00000091007, Arl4a, Arl4aos, Ifrd1, Gm7008, Mir1938, Immp2l, Lrrn3, Nova1, Gm36971, Scfd1, Strn3, Ap4s1, Hectd1, Heatr5a, Nubpl, ENSMUSG00000064663, 1700031P21Rik, Akap6,
Sptssa, Cfl2, ENSMUSG00000113209, Baz1a, Gm20403, Ppp2r3c, Prorp, Ralgapa1, ENSMUSG00000046747, ENSMUSG00000092949, Brms1l, Mipol1, Prps1l3, Foxa1, Ttc6, Sstr1, Sec23a, Trappc6b, Pnn, Fkbp3, Fancm, Gm47870, Gm47490, ENSMUSG00000084660, Gm31447,
Mgat2, Rpl36al, Arf6, ENSMUSG00000052673, Sos2, Cdkl1, ENSMUSG00000020992, Gm3086, Nin, Pygl, F730035M05Rik, Frmd6, ENSMUSG00000113900, Psma3, Timm9, 2700049A03Rik, Pcnx4, Dhrs7, Gm26709, Six1, Six4, D830013O20Rik, Cdc50b, 2210039B01Rik, Gm8075,
Hif1a, ENSMUSG00000087700, Sertad4b-ps, Gm11042, ENSMUSG00000113031, Kcnh5, Rhoj, Ppp2r5e, Sgpp1, Syne2, Zbtb1, Zbtb25, Hspa2, 4930426I24Rik, Ppp1r36, AI463170, Sptb, Fntb, Churc1, Gpx2, Max, Fut8, ENSMUSG00000112150, Gphn, Gm48226,
Plekhh1, 9230116L04Rik, Vti1b, 9430078K24Rik, ENSMUSG00000112545, ENSMUSG00000097729, Actn1, Gm47766, Gm30025, Dcaf5, Exd2, ENSMUSG00000112701, Gm26796, Susd6, Gm47941, Map3k9, ENSMUSG00000113303, Pcnx1, Zfyve1, Psen1, Gm47748, Numb, Acot2, Acot6, Pnma1,
Mideas, Ptgr2, Zfp410, Gm47484, Rnf113a2, Dlst, Mlh3, ENSMUSG00000113940, Fos, Jdp2, Gm47863, Gm47901, Ttll5, Erg28, Tgfb3, Gm48008, Irf2bpl, Tmed8, Samd15, Sptlc2, Sel1l, Gm18749, Flrt2, Kcnk10, Eml5,
ENSMUSG00000093419, Kcnk13, Calm1, Gm10432, Gm53034, Ccdc88c, Fbln5, Trip11, ENSMUSG00000093579, Cpsf2, Ndufb1, Rin3, Itpk1, Lyset, Moap1, Prima1, Asb2, Ifi27l2b, Ppp4r4, Gsc, ENSMUSG00000114826, ENSMUSG00000021101, Clmn, Syne3, Atg2b,
Gskip, Papola, ENSMUSG00000113415, Bcl11b, ENSMUSG00000097847, Degs2, Yy1, Gm34220, Slc25a29, Gm47980, Begain, B830012L14Rik, Mir323, Mir758, Mir1197, ENSMUSG00000093224, Mir380, Mir667, Gm9661, Ppp2r5c, Gm19605, Dync1h1, Gm35558, Hsp90aa1, Wdr20,
Tecpr2, Cinp, Rcor1, Traf3, Amn, Cdc42bpb, Exoc3l4, Eif5, Coa8, Bag5, Klc1, Zfyve21, Xrcc3, Ppp1r13b, ENSMUSG00000113926, 5033406O09Rik, ENSMUSG00000113088, Atp5mj, Aspg, Mir203, B020018J22Rik, Akt1, Zbtb42, Cep170b, Clba1,
ENSMUSG00000113830, Btbd6, Pacs2, Crip1, Zfp386, Dync2i1, Esyt2, Gm48079, Rapgef5, Cdca7l, Gdi2, Tasor2, Klf6, Pitrm1, Adarb2, Larp4b, ENSMUSG00000088609, Chrm3, Lyst, Gng4, Tbce, Mplkip, Sugct, Cdk13, Rala,
ENSMUSG00000113528, Pou6f2, Trgv7, Elmo1, ENSMUSG00000113313, Trim27, Zkscan4, ENSMUSG00000082396, ENSMUSG00000081576, H4c9, Abt1, H3c6, H4c4, H4c3, H3c3, H2bc3, H2ac5-ps, ENSMUSG00000106595, Ripor2, Gmnn, BC005537, Acot13, Tdp2, Aldh5a1, ENSMUSG00000086448,
Mrs2, Gm11348, Sox4, A330102I10Rik, Mboat1, Uqcrfs1, ENSMUSG00000085620, A530084C06Rik, ENSMUSG00000087276, Gmds, ENSMUSG00000113965, D930007J09Rik, Serpinb1a, Serpinb9, Gm17084, Slc22a23, Gm47127, Pxdc1, Gm15908, Gm47157, Prpf4b, ENSMUSG00000113170, Eci2, 1700011B04Rik, Cdyl,
Gm48708, Rpp40, Lyrm4, ENSMUSG00000114708, ENSMUSG00000100932, ENSMUSG00000114828, ENSMUSG00000114732, Ssr1, Dsp, ENSMUSG00000103789, Txndc5, ENSMUSG00000114638, ENSMUSG00000114866, Eef1e1, Slc35b3, ENSMUSG00000096932, Tfap2a, Tmem170b, ENSMUSG00000100071, Phactr1, Gfod1, Sirt5, Nol7, Mcur1, Gm33195,
Gm47781, Gm27007, Jarid2, Dtnbp1, 5033430I15Rik, Atxn1, Rbm24, Cap2, ENSMUSG00000114752, Gm47523, Kif13a, Dek, ENSMUSG00000114681, ENSMUSG00000114959, Id4, A330033J07Rik, Gm37238, Ptpdc1, Card19, Fgd3, Bicd2, Ippk, Spin1, Gm47554, Gm32834,
Cks2, Secisbp2, Sema4d, Syk, ENSMUSG00000113737, Auh, Nfil3, Ror2, Sptlc1, ENSMUSG00000113982, Sfxn1, ENSMUSG00000025867, Simc1, 4833439L19Rik, Arl10, Cltb, Gm31188, 4930526F13Rik, Unc5a, Zfp346, Fgfr4, Nsd1, Slc34a1, Prr7, Dbn1,
Ddx41, ENSMUSG00000114633, B230219D22Rik, Pitx1, Macroh2a1, Neurog1, ENSMUSG00000110477, Smad5, ENSMUSG00000098614, ENSMUSG00000098732, ENSMUSG00000098328, Gm48176, Mir874, Hnrnpa0, Idnk, Gm48295, Gm48357, Gkap1, Kif27, Hnrnpk, Rmi1, Ntrk2, Gm47423, Tut7, ENSMUSG00000114354,
Gas1, ENSMUSG00000114452, Fbp2, Gm47586, Mir27b, Mir23b, Mir3074-1, Mir24-1, Fancc, Ptch1, ENSMUSG00000102282, Slc35d2, Habp4, Cdc14b, 1810034E14Rik, Ctsl, Gm48894, Fastkd3, Mtrr, Tent4a, Lpcat1, Clptm1l, Slc6a19, Slc12a7, Tppp,
Gm15912, Cep72, Slc9a3, Erap1, Cast, Ell2, ENSMUSG00000114125, Glrx, Fam81b, Mctp1, Arb2a, Nr2f1os, ENSMUSG00000114639, Arrdc3, ENSMUSG00000089827, ENSMUSG00000114554, Lysmd3, Polr3g, Mblac2, Cetn3, ENSMUSG00000097793, Mef2c, ENSMUSG00000050334, ENSMUSG00000114379, Gm17750,
Ccnh, Rasa1, Hapln1, ENSMUSG00000089940, Tmem167, Xrcc4, ENSMUSG00000084452, Msh3, Dhfr, Mtx3, A630019I02Rik, Jmy, Arsb, Gm47210, Lhfpl2, Scamp1, Gm32351, Wdr41, Zbed3, F2rl1, F2r, Iqgap2, Poc5, Gcnt4, Rps18-ps4,
Ankra2, Utp15, Btf3, Gm9828, Tmem171, Tnpo1, ENSMUSG00000097828, Map1b, Mccc2, Serf1, ENSMUSG00000097022, Smn1, Naip2, Ocln, Marveld2, Rad17, ENSMUSG00000052293, ENSMUSG00000078941, Gm29341, Pik3r1, Gm47007, ENSMUSG00000114846, Cd180, Mast4, Erbin
